Organism: Sus scrofa
Source: Gene Ontology annotations
Aspect: biological process
Evidence codes: IEA electronic annotation

Genes annotated directly (1):
- SOX30 (SRY-box transcription factor 30): involved in, IEA

GO term: proacrosomal vesicle fusion
Fusion of the membrane of proacrosomal vesicle with the membrane of another proacrosomal vesicle to form the acrosome.
Identifier: GO:0120211
Parent terms: is a vesicle fusion; part of acrosome assembly
